male germ-line sex determination (GO:0019100)
Mus musculus, miEAA, GO Annotations indirect mature

microRNAs (8):
mmu-miR-145a-5p, mmu-miR-343, mmu-miR-3473c, mmu-miR-124-5p, mmu-miR-124-3p, mmu-miR-202-5p, mmu-miR-202-3p, mmu-miR-712-5p
